metanephric tubule development
Gallus gallus, Gene Ontology annotations

The progression of a metanephric tubule over time, from its initial formation to the mature structure. A metanephric tubule is an epithelial tube that is part of the metanephros.

Identifier: GO:0072170
Parent terms: is a tube development; is a metanephric epithelium development
Child terms with annotated genes: metanephric tubule morphogenesis (3); metanephric nephron tubule development (6)
Aspect: biological process
Evidence codes: IEA electronic annotation

Genes annotated directly (1):
- SOX9 (SRY-box 9): involved in, IEA

Further genes annotated to more specific terms (6):
LGR4, AQP1, POU3F3, OSR1, HES1, PKD1
